Organism: Homo sapiens
Source: Harmonizome dataset CTD Gene-Disease Associations
Set type: disease
Association: gene-disease associations by manual literature curation
Measurement: association by literature curation

Genes (334):
VCL, COL1A2, PRDX3, COL1A1, CALCR, TLN1, GPD2, ANTXR2, LRP5, ANXA2, CYP19A1, FGB, FGA, RAB7B, CAP1, PDLIM4, PARK7, ACTG1, IDH2, PLEK, PNP, GSN, ATIC, ZDHHC13, WDR1,
U2AF1, SOD2, BMND7, POMC, VDR, CCT2, IL6, TUBA1B, TUBA1C, KL, TPM4, PSMA2, ADCY5, RSU1, PGLS, P4HB, GORAB, ENO1, TNFRSF11B, PSMA5, OXCT1, BMND8, GPX1, TNFSF11, TGFB1,
REN, IL6R, CA2, PTH, TPI1, MGLL, PKM, GAPDH, LTF, BGLAP, TNF, VEGFA, CASP3, BCL2, IGF1, AKT1, JUN, MAPK1, NR3C1, MAPK3, FOS, PTGS2, NFE2L2, NOS2, MAP2K1,
MKI67, CASP9, CDKN1A, CDKN1B, PPARG, SOD1, TFRC, TP53, MMP2, PGR, TH, BAX, GSK3B, EDN1, CCND1, MMP9, PARP1, CCL2, PLAT, CAT, GPT, NOS3, IL4, ICAM1, RELA,
CYCS, PPARGC1A, RUNX2, EGR1, FAS, NOS1, CEBPA, IL1B, IGFBP3, GH1, CASP8, LDLR, CKB, NCOA1, COL3A1, BCL2L1, CRP, AGT, EIF4EBP1, MAOA, ALPL, FDPS, FN1, TOP2A, IFNG,
BDNF, STAT1, HGF, ABCC1, SPARC, ADIPOQ, CTSD, CYP3A4, SQSTM1, SELP, CXCL1, ABCG2, LEP, IL2, LPL, SPP1, NFKB1, HMOX1, CXCL8, CSF1, CCL3, MTOR, MYH7, PRL, IL10,
ITGAM, IGF2, FSHB, CYP24A1, NGF, IL12B, VCAM1, SLC2A4, CYP1A1, MMP1, JUNB, DNAJB9, ITPR1, MYL2, BAD, IL12A, MYH6, FASLG, SERPINE1, INHBA, ESR2, SREBF1, CD14, BMP2, MIR146A,
ACP5, FABP4, RGS4, RAP1A, IGFBP5, FASN, CXCL12, RELB, AR, PDGFRB, LHB, PECAM1, UBB, PLA2G2A, PTHLH, BID, GSTP1, PRKCE, TRAF6, MT2A, RARA, RHOA, SIRT1, OXTR, RAC1,
SERPINH1, PER2, CCNB1, GREB1, CDC42, APOB, PRKCA, CYP2E1, SRC, MAPK14, SLC2A1, GSR, IRAK1, CCN2, ATP1A1, CHEK2, CYP27B1, APP, CYP11A1, IL18, IL5, BAK1, ME1, APOE, SOCS3,
ADAM17, SELE, KLF4, MMP13, F3, MGP, IL1A, TFF1, HRAS, MAP2K3, HOMER1, BCL3, ESR1, NQO1, MCM2, MUC1, FGF9, CTNNB1, NFKBIA, CXCL2, C3, CAV1, MYC, STAR, DUSP1,
TF, MMP14, F2R, CASP4, IGF1R, CISH, MMP3, CASP7, HSPA1A, TNFSF10, SOD3, DDIT3, CYP1A2, RACGAP1, SQLE, SLC2A2, NR1I2, CXCL10, PDK4, LBP, MIF, CTSK, PLAU, GFAP, ABCB1,
F2, RPS6, EGFR, NFKB2, COL2A1, GPAM, HSPA5, PDGFB, TGFBR2, MYF5, PLA2G4A, RGS2, RXRA, KDR, GLUL, S100A8, HSD11B2, IGFBP4, CALCA, TNFRSF1A, CYBA, GSTM1, ABCG1, CYBB, TGFA,
CHUK, ALB, IRS2, PCNA, TGFBR1, BCL2L11, MYLK, ID1, RBP1, CRH, CYP2C9, HIF1A, DNMT1, INS, CREB1, CFTR, CD36, ANXA1, STAT3, EPOR, H2AX, CDK1, PTGES, FST, CCL5,
EDN3, TLR4, INSIG1, GPX3, GJA1, SERPINB2, CLU, HSP90B1, FGF2

Set: Osteoporosis
Reduction of bone mass without alteration in the composition of bone, leading to fractures. Primary osteoporosis can be of two major types: postmenopausal osteoporosis (OSTEOPOROSIS, POSTMENOPAUSAL) and age-related or senile osteoporosis. (Experimental Factor Ontology, EFO_0003882)
Link: http://ctdbase.org/detail.go?type=disease&acc=MESH:D010024
